Capapap
Caenorhabditis elegans, WormBase anatomy annotations

Embryonic cell of pedigree Capapap.

Identifier: WBbt:0006559
Parent terms: is a body wall muscle cell from C lineage; is a embryonic cell; is a DLL muscle

Genes expressed here (3):
- hlh-1 (Myoblast determination protein 1 homolog): WBPaper00001358; WBPaper00002044
- pha-1 (F-box domain-containing protein;FTH domain-containing protein): WBPaper00002047
- hcp-3 (Histone H3-like centromeric protein hcp-3): uncertain, WBPaper00005281
